Transcription factor: EGR2 (early growth response 2) (part 4 of 4)
Species: Homo sapiens
Database: TFLink, small- and large-scale evidence

Targets, continued:
SHOX2, SHPK, SHPRH, SHQ1, SHROOM1, SHROOM3, SHTN1, SIAE, SIAH1, SIAH2, SIDT2, SIGIRR, SIGLEC10, SIGMAR1, SIK2, SIK3, SIL1, SIM1, SIM2, SIN3A, SIN3B, SINHCAF, SIPA1, SIPA1L1, SIPA1L3,
SIRAL1, SIRAL2, SIRPA, SIRT1, SIRT2, SIRT3, SIRT5, SIRT6, SIRT7, SIVA1, SIX1, SIX2, SIX3, SIX4, SIX5, SKA1, SKA2, SKA3, SKAP2, SKI, SKIC3, SKIC8, SKIDA1, SKIL, SKOR1,
SKP1, SKP2, SLAIN1, SLAIN2, SLAMF8, SLBP, SLC10A3, SLC10A7, SLC11A2, SLC12A2, SLC12A4, SLC12A5, SLC12A6, SLC12A7, SLC12A8, SLC12A9, SLC13A4, SLC13A5, SLC14A1, SLC15A1, SLC15A3, SLC15A4, SLC16A1, SLC16A10, SLC16A11,
SLC16A12, SLC16A13, SLC16A2, SLC16A3, SLC16A4, SLC16A5, SLC16A6, SLC16A7, SLC16A9, SLC17A5, SLC17A7, SLC17A9, SLC18A3, SLC18B1, SLC19A1, SLC19A2, SLC19A3, SLC1A1, SLC1A2, SLC1A3, SLC1A4, SLC1A5, SLC1A6, SLC20A1, SLC20A2,
SLC22A11, SLC22A15, SLC22A17, SLC22A23, SLC22A3, SLC22A31, SLC22A4, SLC22A5, SLC22A7, SLC23A2, SLC24A1, SLC24A3, SLC24A4, SLC25A1, SLC25A10, SLC25A11, SLC25A12, SLC25A13, SLC25A14, SLC25A15, SLC25A16, SLC25A17, SLC25A18, SLC25A20, SLC25A21,
SLC25A22, SLC25A23, SLC25A24, SLC25A25, SLC25A27, SLC25A28, SLC25A29, SLC25A3, SLC25A30, SLC25A32, SLC25A33, SLC25A35, SLC25A36, SLC25A37, SLC25A39, SLC25A4, SLC25A40, SLC25A41, SLC25A42, SLC25A44, SLC25A45, SLC25A48, SLC25A5, SLC25A53, SLC25A6,
SLC26A11, SLC26A5, SLC26A9, SLC27A1, SLC27A2, SLC27A3, SLC27A5, SLC27A6, SLC29A1, SLC29A2, SLC29A3, SLC29A4, SLC2A1, SLC2A10, SLC2A14, SLC2A3, SLC2A4, SLC2A4RG, SLC2A8, SLC30A1, SLC30A10, SLC30A3, SLC30A4, SLC30A5, SLC30A6,
SLC30A7, SLC31A1, SLC32A1, SLC33A1, SLC33A2, SLC34A3, SLC35A1, SLC35A3, SLC35B1, SLC35B2, SLC35B3, SLC35B4, SLC35C1, SLC35D2, SLC35D3, SLC35D4, SLC35E1, SLC35E2B, SLC35E3, SLC35E4, SLC35F1, SLC35F2, SLC35F3, SLC35F4, SLC35F5,
SLC35F6, SLC35G1, SLC35G2, SLC35G6, SLC35H1, SLC36A1, SLC36A3, SLC36A4, SLC37A1, SLC37A2, SLC37A3, SLC38A1, SLC38A10, SLC38A11, SLC38A12, SLC38A2, SLC38A4, SLC38A6, SLC38A9, SLC39A1, SLC39A10, SLC39A11, SLC39A13, SLC39A14, SLC39A2,
SLC39A3, SLC39A4, SLC39A6, SLC39A7, SLC39A8, SLC39A9, SLC3A2, SLC40A1, SLC41A1, SLC41A2, SLC41A3, SLC43A1, SLC43A2, SLC44A1, SLC44A2, SLC44A3, SLC44A4, SLC45A3, SLC45A4, SLC46A1, SLC46A3, SLC47A1, SLC48A1, SLC49A4, SLC4A1,
SLC4A1AP, SLC4A2, SLC4A3, SLC4A4, SLC4A7, SLC4A8, SLC50A1, SLC51B, SLC52A2, SLC5A1, SLC5A10, SLC5A2, SLC5A3, SLC5A5, SLC5A6, SLC60A1, SLC61A1, SLC66A1, SLC66A2, SLC66A3, SLC67A1, SLC67A1-AS, SLC67A2, SLC68A1, SLC6A1,
SLC6A11, SLC6A12, SLC6A13, SLC6A15, SLC6A16, SLC6A17, SLC6A19, SLC6A6, SLC6A8, SLC6A9, SLC71A1, SLC75A1, SLC7A1, SLC7A10, SLC7A2, SLC7A5, SLC7A6, SLC7A6OS, SLC7A7, SLC7A8, SLC8A2, SLC8B1, SLC9A1, SLC9A2, SLC9A3,
SLC9A5, SLC9A6, SLC9A7, SLC9A8, SLC9B1, SLC9D1, SLCO2A1, SLCO2B1, SLCO3A1, SLCO4A1, SLCO4C1, SLCO5A1, SLF1, SLF2, SLFN11, SLFN13, SLFN5, SLIRP-OT1, SLIT1, SLIT2, SLIT3, SLITRK3, SLITRK5, SLK, SLMAP,
SLN, SLTM, SLU7, SLX4, SLX9, SMAD1, SMAD2, SMAD3, SMAD4, SMAD5, SMAD6, SMAD7, SMAD9, SMAGP, SMAP1, SMAP2, SMARCA1, SMARCA2, SMARCA4, SMARCA5, SMARCAD1, SMARCAL1, SMARCC1, SMARCC2, SMARCD1,
SMARCD2, SMARCD3, SMARCE1, SMC1A, SMC2, SMC3, SMC4, SMC5, SMC6, SMCHD1, SMCO4, SMCR8, SMDT1, SMG1, SMG5, SMG6, SMG7, SMG8, SMG9, SMIM1, SMIM10L2A, SMIM10L2B, SMIM12, SMIM13, SMIM14,
SMIM15, SMIM19, SMIM22, SMIM24, SMIM26, SMIM29, SMIM30, SMIM43, SMIM7, SMIM8, SMKR1, SMNDC1, SMOC2, SMOX, SMPD1, SMPD2, SMPD3, SMPD4, SMS, SMTN, SMTNL2, SMU1, SMUG1, SMURF1, SMURF2,
SMYD2, SMYD3, SMYD4, SMYD5, SNAI1, SNAI3, SNAP23, SNAP25, SNAP29, SNAP47, SNAP91, SNAPC1, SNAPC2, SNAPC3, SNAPC4, SNAPC5, SNAPIN, SNCA, SNCAIP, SNCB, SNCG, SND1, SNED1, SNF8, SNPH,
SNRNP200, SNRNP25, SNRNP40, SNRNP48, SNRNP70, SNRPA, SNRPA1, SNRPB, SNRPC, SNRPD2, SNRPD3, SNRPE, SNTA1, SNTB1, SNTB2, SNTG2, SNU13, SNUPN, SNW1, SNX1, SNX10, SNX11, SNX12, SNX13, SNX14,
SNX15, SNX16, SNX17, SNX18, SNX2, SNX21, SNX22, SNX24, SNX25, SNX27, SNX29, SNX30, SNX33, SNX4, SNX5, SNX6, SNX7, SNX8, SNX9, SOAT1, SOBP, SOCS1, SOCS2, SOCS3, SOCS4,
SOCS5, SOCS6, SOCS7, SOD1, SOD2, SOHLH1, SOHLH2, SORBS1, SORBS3, SORCS1, SORCS2, SORCS3, SORD, SOS1, SOS2, SOST, SOWAHA, SOWAHB, SOWAHC, SOWAHD, SOX10, SOX12, SOX13, SOX18, SOX2,
SOX21, SOX3, SOX30, SOX5, SOX6, SOX7, SOX8, SP1, SP110, SP2, SP3, SP4, SP5, SP6, SP8, SP9, SPA17, SPACA5, SPACA6, SPACA9, SPAG1, SPAG16, SPAG17, SPAG4, SPAG5,
SPAG7, SPAG9, SPART, SPAST, SPATA1, SPATA12, SPATA13, SPATA18, SPATA2, SPATA20, SPATA21, SPATA24, SPATA2L, SPATA31E1, SPATA31J1, SPATA32, SPATA33, SPATA4, SPATA6, SPATA6L, SPATS2, SPATS2L, SPC24, SPC25, SPCS1,
SPCS2, SPCS3, SPDL1, SPECC1, SPECC1L, SPEF1, SPEF2, SPEG, SPEM2, SPEN, SPG21, SPG7, SPHK1, SPHK2, SPIDR, SPIN1, SPIN2B, SPIN3, SPIN4, SPINDOC, SPINT1, SPINT2, SPIRE1, SPIRE2, SPMAP2,
SPMIP5, SPMIP8, SPN, SPNS1, SPNS2, SPOCD1, SPOCK1, SPOCK2, SPOP, SPOPL, SPOUT1, SPP1, SPPL2A, SPPL2C, SPPL3, SPR, SPRED1, SPRED2, SPRED3, SPRING, SPRTN, SPRY1, SPRY2, SPRY3, SPRY4,
SPRYD3, SPRYD4, SPRYD7, SPSB1, SPSB2, SPSB3, SPSB4, SPTAN1, SPTB, SPTBN1, SPTBN2, SPTBN4, SPTBN5, SPTLC1, SPTLC3, SPTSSA, SPTSSB, SPTY2D1, SQLE, SQOR, SQSTM1, SRBD1, SRC, SRCAP, SRCIN1,
SRD5A1, SRD5A2, SRD5A3, SREBF1, SREBF2, SREK1, SREK1IP1, SRF, SRFBP1, SRGAP1, SRGAP2, SRGAP2C, SRGAP3, SRI, SRM, SRP14, SRP54, SRP68, SRP9, SRPK1, SRPK2, SRPK3, SRPX, SRR, SRRD,
SRRM1, SRRM2, SRRM3, SRRM5, SRRT, SRSF1, SRSF10, SRSF11, SRSF12, SRSF2, SRSF3, SRSF4, SRSF5, SRSF6, SRSF7, SRSF9, SRXN1, SS18, SS18L1, SS18L2, SSB, SSBP1, SSBP2, SSBP3, SSBP4,
SSC4D, SSC5D, SSH1, SSH2, SSH3, SSNA1, SSPN, SSPOP, SSR1, SSR3, SSRP1, SSTR2, SSTR3, SSU72, SSUH2, SSX2IP, ST13, ST20, ST3GAL1, ST3GAL2, ST3GAL3, ST3GAL4, ST3GAL5, ST3GAL6, ST6GAL1,
ST6GAL2, ST6GALNAC2, ST6GALNAC3, ST6GALNAC5, ST6GALNAC6, ST7, ST7L, ST8SIA2, ST8SIA4, ST8SIA5, ST8SIA6, STAC, STAC2, STAG1, STAG2, STAG3, STAM, STAM2, STAMBP, STAMBPL1, STAP2, STARD10, STARD13, STARD3, STARD4,
STARD6, STARD7, STARD8, STARD9, STAT1, STAT2, STAT3, STAT4, STAT5A, STAT5B, STAT6, STAU1, STAU2, STC2, STEAP1, STEAP2, STEEP1, STIL, STIM1, STIM2, STIMATE, STIMATE-MUSTN1, STIP1, STK10, STK11,
STK11IP, STK16, STK17A, STK24, STK25, STK26, STK3, STK32A, STK32B, STK32C, STK35, STK36, STK38L, STK4, STK40, STKLD1, STMN1, STMN3, STMND1, STMP1, STN1, STOM, STOML1, STOML2, STON1,
STON2, STOX1, STOX2, STPG1, STPG2, STRA6, STRADA, STRADB, STRAP, STRBP, STRIP1, STRIP2, STRN, STRN3, STRN4, STT3A, STT3B, STUB1, STUM, STX10, STX11, STX12, STX16, STX16-NPEPL1, STX17,
STX18, STX1A, STX1B, STX2, STX3, STX4, STX5, STX6, STX7, STX8, STXBP1, STXBP2, STXBP3, STXBP4, STXBP5, STXBP5L, STXBP6, STYK1, STYX, STYXL1, SUB1, SUCLA2, SUCLG2, SUCO, SUDS3,
SUFU, SUGCT, SUGP2, SUGT1, SULF1, SULF2, SULT1A1, SULT1A2, SULT1C2, SULT2B1, SULT4A1, SUMF1, SUMF2, SUMO2, SUMO3, SUN1, SUN2, SUPT16H, SUPT20H, SUPT3H, SUPT4H1, SUPT5H, SUPT6H, SUPT7L, SUPV3L1,
SURF1, SURF2, SURF4, SURF6, SUSD3, SUSD4, SUSD5, SUSD6, SUV39H1, SUV39H2, SUZ12, SV2A, SV2B, SV2C, SVBP, SVIL, SVIP, SVOP, SVOPL, SWAP70, SWI5, SWT1, SYAP1, SYBU, SYCE1L,
SYCE2, SYCE3, SYCN, SYCP1, SYCP2L, SYDE1, SYDE2, SYF2, SYK, SYMPK, SYN1, SYN2, SYN3, SYNC, SYNCRIP, SYNDIG1, SYNDIG1L, SYNE1, SYNE4, SYNGAP1, SYNGR1, SYNGR2, SYNGR3, SYNGR4, SYNJ1,
SYNJ2, SYNJ2BP, SYNJ2BP-COX16, SYNM, SYNPO, SYNPO2, SYNPR, SYNRG, SYP, SYPL1, SYPL2, SYS1, SYS1-DBNDD2, SYT1, SYT11, SYT12, SYT14, SYT16, SYT17, SYT2, SYT3, SYT4, SYT5, SYT6, SYT7,
SYT8, SYT9, SYTL1, SYTL2, SYTL4, SYVN1, SZRD1, SZT2, TAAR8, TAB1, TAB2, TAB3, TAC1, TACC1, TACC2, TACC3, TACO1, TACR1, TACR2, TADA1, TADA2B, TADA3, TAF10, TAF11, TAF13,
TAF15, TAF1B, TAF1C, TAF1D, TAF2, TAF3, TAF4, TAF4B, TAF5, TAF5L, TAF6, TAF6L, TAF7, TAF9, TAF9B, TAFA2, TAFA4, TAFA5, TAFAZZIN, TAGLN, TAGLN2, TAMALIN, TAMM41, TANC1, TANGO2,
TANGO6, TAOK1, TAOK2, TAP1, TAPBP, TAPBPL, TAPT1, TARBP1, TARBP2, TARDBP, TARS1, TARS2, TARS3, TAS1R1, TAS1R3, TAS2R14, TASOR, TASOR2, TASP1, TATDN2, TATDN3, TAX1BP1, TAX1BP3, TBC1D1, TBC1D10A,
TBC1D10B, TBC1D10C, TBC1D13, TBC1D14, TBC1D16, TBC1D17, TBC1D2, TBC1D20, TBC1D22A, TBC1D22B, TBC1D24, TBC1D25, TBC1D26, TBC1D2B, TBC1D30, TBC1D31, TBC1D32, TBC1D4, TBC1D5, TBC1D7, TBC1D8, TBC1D8B, TBC1D9, TBC1D9B, TBCA,
TBCB, TBCC, TBCCD1, TBCD, TBCE, TBCK, TBK1, TBKBP1, TBL1X, TBL1XR1, TBL2, TBL3, TBPL1, TBR1, TBX15, TBX18, TBX2, TBX20, TBX21, TBX3, TBX6, TBXA2R, TBXAS1, TC2N, TCAF1,
TCAF2C, TCAIM, TCEA1, TCEA2, TCEA3, TCEAL3, TCEAL4, TCEAL7, TCEAL9, TCEANC, TCEANC2, TCERG1, TCF12, TCF19, TCF20, TCF21, TCF23, TCF25, TCF3, TCF4, TCF7, TCF7L1, TCF7L2, TCFL5, TCHP,
TCIRG1, TCN2, TCOF1, TCP1, TCP10L, TCP11L1, TCP11L2, TCTA, TCTN1, TCTN2, TCTN3, TDG, TDH, TDP1, TDP2, TDRD10, TDRD3, TDRD7, TDRKH, TDRP, TEAD1, TEAD2, TEAD3, TEAD4, TEC,
TECPR1, TECPR2, TECR, TECTB, TEDC1, TEDC2, TEF, TEFM, TEKT1, TEKT2, TEKT3, TEKT5, TELO2, TEN1, TENM2, TENM3, TENM4, TENT2, TENT4A, TENT4B, TENT5A, TENT5C, TEP1, TEPSIN, TERB1,
TERF2, TERF2IP, TERT, TES, TESC, TESK1, TESK2, TESMIN, TET1, TET2, TET3, TEX10, TEX14, TEX22, TEX261, TEX264, TEX29, TEX30, TEX38, TEX48, TEX54, TEX9, TFAM, TFAP2A, TFAP2C,
TFAP4, TFCP2, TFDP1, TFDP2, TFE3, TFEB, TFG, TFIP11, TFPI2, TFPT, TFR2, TFRC, TGDS, TGFA, TGFB1, TGFB1I1, TGFB2, TGFB3, TGFBI, TGFBR2, TGFBR3, TGFBR3L, TGFBRAP1, TGIF1, TGIF2,
TGIF2-RAB5IF, TGM1, TGM2, TGM5, TGOLN2, TGS1, TH, THADA, THAP1, THAP10, THAP12, THAP2, THAP4, THAP5, THAP6, THAP7, THAP8, THAP9, THBD, THBS1, THBS3, THBS4, THEM4, THEM6, THNSL1,
THOC1, THOC2, THOC3, THOC5, THOC6, THOC7, THOP1, THPO, THRA, THRAP3, THRB, THSD1, THSD4, THSD7A, THSD7B, THTPA, THUMPD2, THUMPD3, THY1, THYN1, TIAL1, TIAM1, TIAM2, TICAM1, TICAM2,
TIE1, TIGAR, TIGD1, TIGD2, TIGD3, TIGD4, TIGD6, TIGD7, TIMCC, TIMELESS, TIMM10, TIMM17A, TIMM17B, TIMM21, TIMM22, TIMM23, TIMM29, TIMM44, TIMM50, TIMM8A, TIMM8B, TIMM9, TIMMDC1, TIMP1, TIMP2,
TIMP3, TINAGL1, TINCR, TINF2, TIPARP, TIPE1, TIPE2, TIPE3, TIPIN, TIRAP, TJAP1, TJP1, TJP2, TJP3, TK1, TK2, TKFC, TLCD1, TLCD2, TLCD3A, TLCD3B, TLCD4, TLCD4-RWDD3, TLCD5, TLE1,
TLE2, TLE3, TLE4, TLE5, TLE6, TLK1, TLL1, TLL2, TLN1, TLN2, TLNRD1, TLR3, TLR5, TLX1, TLX3, TM2D1, TM2D2, TM2D3, TM4SF19, TM6SF1, TM7SF2, TM7SF3, TM9SF1, TM9SF2, TM9SF3,
TM9SF4, TMA7, TMBIM1, TMBIM4, TMBIM6, TMC2, TMC4, TMC6, TMC8, TMCC1, TMCC2, TMCC3, TMCO1, TMCO4, TMCO5A, TMCO6, TMED1, TMED10, TMED2, TMED3, TMED4, TMED5, TMED7, TMED9, TMEFF1,
TMEFF2, TMEM100, TMEM101, TMEM102, TMEM105, TMEM106B, TMEM107, TMEM108, TMEM114, TMEM116, TMEM117, TMEM120A, TMEM120B, TMEM121, TMEM121B, TMEM123, TMEM125, TMEM126A, TMEM126B, TMEM127, TMEM129, TMEM130, TMEM131, TMEM131L, TMEM132A,
TMEM132B, TMEM132E, TMEM134, TMEM135, TMEM138, TMEM139, TMEM141, TMEM143, TMEM144, TMEM145, TMEM147, TMEM14B, TMEM14C, TMEM150A, TMEM150B, TMEM150C, TMEM154, TMEM158, TMEM160, TMEM161B, TMEM163, TMEM164, TMEM167A, TMEM167B, TMEM169,
TMEM170A, TMEM170B, TMEM171, TMEM175, TMEM177, TMEM178A, TMEM178B, TMEM179, TMEM179B, TMEM18, TMEM181, TMEM182, TMEM183A, TMEM184A, TMEM184B, TMEM184C, TMEM185A, TMEM185B, TMEM186, TMEM187, TMEM190, TMEM191B, TMEM192, TMEM198, TMEM200A,
TMEM200B, TMEM200C, TMEM201, TMEM203, TMEM204, TMEM205, TMEM208, TMEM209, TMEM210, TMEM214, TMEM216, TMEM217, TMEM218, TMEM219, TMEM220, TMEM221, TMEM222, TMEM223, TMEM225B, TMEM229A, TMEM229B, TMEM230, TMEM231, TMEM232, TMEM234,
TMEM235, TMEM237, TMEM238, TMEM238L, TMEM242, TMEM243, TMEM245, TMEM248, TMEM25, TMEM250, TMEM252, TMEM253, TMEM254, TMEM255A, TMEM255B, TMEM256, TMEM256-PLSCR3, TMEM258, TMEM259, TMEM26, TMEM263, TMEM265, TMEM266, TMEM267, TMEM269,
TMEM272, TMEM278, TMEM33, TMEM35B, TMEM37, TMEM38A, TMEM39A, TMEM39B, TMEM40, TMEM41A, TMEM41B, TMEM43, TMEM44, TMEM45A, TMEM50A, TMEM50B, TMEM51, TMEM52, TMEM53, TMEM54, TMEM59, TMEM59L, TMEM60, TMEM62, TMEM63A,
TMEM63B, TMEM64, TMEM65, TMEM67, TMEM68, TMEM69, TMEM70, TMEM74, TMEM74B, TMEM79, TMEM80, TMEM82, TMEM86A, TMEM87A, TMEM87B, TMEM8B, TMEM9, TMEM91, TMEM92, TMEM94, TMEM95, TMEM97, TMEM9B, TMIE, TMIGD2,
TMLHE, TMOD2, TMOD3, TMOD4, TMPO, TMPPE, TMPRSS2, TMPRSS4, TMPRSS9, TMSB10, TMSB15A, TMSB15B, TMT1A, TMT1B, TMTC1, TMTC2, TMTC3, TMTC4, TMUB1, TMUB2, TMX1, TMX2, TMX3, TMX4, TNC,
TNF, TNFAIP1, TNFAIP2, TNFAIP3, TNFAIP8, TNFRSF10B, TNFRSF10D, TNFRSF11A, TNFRSF12A, TNFRSF13B, TNFRSF19, TNFRSF1A, TNFRSF1B, TNFRSF21, TNFRSF25, TNFRSF4, TNFSF12, TNFSF13, TNFSF14, TNFSF15, TNFSF8, TNIK, TNIP1, TNIP2, TNK1,
TNK2, TNKS, TNNC1, TNNC2, TNNI1, TNNI3, TNNI3K, TNNT1, TNNT2, TNNT3, TNPO1, TNPO2, TNPO3, TNRC18, TNRC6A, TNRC6B, TNRC6C, TNS1, TNS2, TNS3, TNXB, TOB1, TOB2, TOE1, TOGARAM1,
TOLLIP, TOM1, TOM1L1, TOM1L2, TOMM22, TOMM34, TOMM40, TOMM40L, TOMM6, TOMM7, TONSL, TOP1, TOP1MT, TOP2B, TOP3A, TOP3B, TOP6BL, TOPBP1, TOR1A, TOR1AIP1, TOR1B, TOR2A, TOR3A, TOX, TOX2,
TOX3, TOX4, TP53, TP53BP1, TP53BP2, TP53I11, TP53I13, TP53I3, TP53INP1, TP53INP2, TP53TG5, TP73, TPBG, TPBGL, TPCN1, TPCN2, TPD52, TPD52L1, TPD52L2, TPGS2, TPH2, TPI1, TPK1, TPM1, TPM2,
TPM3, TPM4, TPMT, TPP1, TPP2, TPPP, TPPP3, TPR, TPRA1, TPRG1, TPRG1L, TPRKB, TPRN, TPSD1, TPST1, TPST2, TPT1, TPX2, TRA2A, TRA2B, TRABD, TRABD2A, TRABD2B, TRADD, TRAF1,
TRAF2, TRAF3, TRAF3IP2, TRAF4, TRAF5, TRAF6, TRAF7, TRAFD1, TRAIP, TRAJ21, TRAJ23, TRAJ29, TRAJ56, TRAJ57, TRAJ7, TRAK1, TRAK2, TRAM1, TRAM2, TRAP1, TRAPPC1, TRAPPC10, TRAPPC11, TRAPPC12, TRAPPC13,
TRAPPC14, TRAPPC2, TRAPPC2B, TRAPPC2L, TRAPPC3, TRAPPC4, TRAPPC5, TRAPPC6A, TRAPPC6B, TRAPPC8, TRAPPC9, TRAV12-2, TRAV3, TRAV41, TRBV7-1, TRDMT1, TREM2, TREML2, TRERF1, TREX1, TREX2, TRGV9, TRIAP1, TRIB1, TRIB3,
TRIM11, TRIM13, TRIM14, TRIM15, TRIM16L, TRIM17, TRIM2, TRIM21, TRIM23, TRIM24, TRIM25, TRIM26, TRIM27, TRIM28, TRIM29, TRIM3, TRIM31, TRIM32, TRIM33, TRIM35, TRIM36, TRIM37, TRIM38, TRIM39, TRIM41,
TRIM44, TRIM45, TRIM46, TRIM47, TRIM52, TRIM54, TRIM56, TRIM58, TRIM59, TRIM6, TRIM6-TRIM34, TRIM62, TRIM65, TRIM66, TRIM67, TRIM68, TRIM69, TRIM7, TRIM8, TRIM9, TRIO, TRIOBP, TRIP10, TRIP11, TRIP12,
TRIP13, TRIP4, TRIP6, TRIQK, TRIR, TRIT1, TRMT1, TRMT10A, TRMT10B, TRMT11, TRMT112, TRMT13, TRMT1L, TRMT2A, TRMT2B, TRMT44, TRMT5, TRMT6, TRMT61A, TRMT61B, TRMT9B, TRMU, TRNAU1AP, TRNP1, TRNT1,
TRO, TROAP, TRPA1, TRPC1, TRPC3, TRPC4, TRPM2, TRPM3, TRPM4, TRPM6, TRPS1, TRPT1, TRPV1, TRPV2, TRPV3, TRPV4, TRRAP, TRUB2, TSACC, TSC1, TSC2, TSC22D1, TSC22D2, TSC22D3, TSC22D4,
TSEN2, TSEN34, TSEN54, TSG101, TSGA10, TSHR, TSHZ1, TSHZ2, TSHZ3, TSKU, TSLIG1, TSLIG2, TSLIG3A, TSLIG3C, TSLP, TSN, TSNARE1, TSNAX, TSNAX-DISC1, TSNAXIP1, TSPAN10, TSPAN11, TSPAN12, TSPAN13, TSPAN14,
TSPAN15, TSPAN17, TSPAN18, TSPAN3, TSPAN31, TSPAN32, TSPAN33, TSPAN4, TSPAN5, TSPAN7, TSPAN9, TSPOAP1, TSPYL1, TSPYL2, TSR1, TSR3, TSSC4, TSSK3, TSSK6, TSTD1, TSTD2, TSTD3P, TTBK1, TTBK2, TTC12,
TTC13, TTC14, TTC16, TTC19, TTC21A, TTC21B, TTC23, TTC23L, TTC24, TTC28, TTC29, TTC3, TTC31, TTC32, TTC33, TTC34, TTC38, TTC39A, TTC39B, TTC39C, TTC4, TTC5, TTC6, TTC7A, TTC8,
TTC9, TTC9C, TTF2, TTI1, TTI2, TTK, TTL, TTLL1, TTLL11, TTLL12, TTLL13, TTLL2, TTLL3, TTLL4, TTLL5, TTLL6, TTLL7, TTLL8, TTLL9, TTPA, TTPAL, TTYH1, TTYH2, TTYH3, TUB,
TUBA1A, TUBA1B, TUBA1C, TUBA4A, TUBA4B, TUBA8, TUBB, TUBB2A, TUBB2B, TUBB3, TUBB4A, TUBB4B, TUBB6, TUBD1, TUBG1, TUBG2, TUBGCP2, TUBGCP3, TUBGCP4, TUBGCP6, TUFM, TUFT1, TULP1, TULP3, TULP4,
TUNAR, TUSC1, TUSC2, TUSC3, TUT1, TUT7, TVP23A, TVP23B, TVP23C, TWF1, TWF2, TWIST1, TWIST2, TWNK, TWSG1, TXLNA, TXLNB, TXLNG, TXN, TXN2, TXNDC11, TXNDC12, TXNDC15, TXNDC16, TXNDC17,
TXNDC5, TXNL1, TXNL4A, TXNL4B, TXNRD1, TXNRD2, TXNRD3, TYK2, TYMS, TYRO3, TYSND1, TYW1B, TYW3, TZMP1, U2AF1L4, U2AF2, U2SURP, UACA, UAP1, UAP1L1, UBA1, UBA2, UBA3, UBA5, UBA52,
UBA7, UBAC1, UBAC2, UBALD1, UBALD2, UBAP1, UBAP2, UBAP2L, UBASH3B, UBB, UBC, UBE2A, UBE2B, UBE2C, UBE2D1, UBE2D2, UBE2D3, UBE2E1, UBE2E2, UBE2E3, UBE2F, UBE2F-SCLY, UBE2G1, UBE2G2, UBE2H,
UBE2I, UBE2J1, UBE2J2, UBE2K, UBE2L3, UBE2L5, UBE2L6, UBE2M, UBE2O, UBE2Q1, UBE2Q2, UBE2R2, UBE2S, UBE2T, UBE2V2, UBE2W, UBE2Z, UBE3A, UBE3B, UBE3C, UBE3D, UBE4A, UBE4B, UBFD1, UBIAD1,
UBL3, UBL4A, UBL7, UBN1, UBN2, UBOX5, UBP1, UBQLN1, UBQLN2, UBQLN4, UBR3, UBR4, UBR5, UBR7, UBTD1, UBTD2, UBTF, UBXN1, UBXN11, UBXN2A, UBXN2B, UBXN4, UBXN6, UBXN8, UCHL1,
UCHL3, UCHL5, UCK1, UCKL1, UCN2, UCP2, UFD1, UFL1, UFM1, UFSP1, UGCG, UGDH, UGGT1, UGGT2, UGP2, UGT3A2, UGT8, UHRF1, UHRF2, UIMC1, ULBP1, ULBP3, ULK1, ULK3, ULK4,
UMPS, UNC119B, UNC13A, UNC13B, UNC13D, UNC45A, UNC50, UNC5A, UNC5C, UNC5CL, UNC79, UNC80, UNC93B1, UNCX, UNG, UNK, UNKL, UPB1, UPF1, UPF2, UPF3A, UPK1A, UPK2, UPK3BL1, UPP1,
UPP2, UPRT, UQCC1, UQCC4, UQCC5, UQCC6, UQCR10, UQCR11, UQCRB, UQCRC1, UQCRC2, UQCRH, UQCRQ, URB1, URB2, URGCP, URGCP-MRPS24, URI1, UROD, UROS, USB1, USE1, USF2, USF3, USH1C,
USH1G, USO1, USP1, USP11, USP12, USP13, USP15, USP18, USP19, USP2, USP20, USP21, USP22, USP24, USP25, USP27X, USP28, USP3, USP30, USP31, USP32, USP33, USP34, USP35, USP36,
USP37, USP38, USP39, USP4, USP40, USP42, USP43, USP44, USP45, USP46, USP48, USP49, USP5, USP51, USP53, USP54, USP6NL, USP7, USP8, USP9X, USPL1, UST, UTP11, UTP14A, UTP15,
UTP18, UTP23, UTP25, UTP3, UTP4, UTP6, UTRN, UTS2B, UVRAG, UVSSA, UXS1, UXT, VAC14, VAMP2, VAMP3, VAMP4, VAMP7, VAMP8, VANGL1, VANGL2, VAPA, VARS1, VARS2, VASH1, VASH2,
VASN, VASP, VAT1, VAT1L, VAV1, VAV2, VAV3, VAX2, VCAN, VCF1, VCF2, VCL, VCP, VCPIP1, VCPKMT, VDAC1, VDAC2, VDAC3, VDR, VEGFA, VEGFB, VEPH1, VEZF1, VEZT, VGF,
VGLL2, VGLL3, VGLL4, VHL, VILL, VIM, VIPAS39, VIPR1, VIPR2, VIRMA, VKORC1, VKORC1L1, VLDLR, VMA21, VMA22, VMAC, VMP1, VOPP1, VPS11, VPS13A, VPS13B, VPS13C, VPS13D, VPS16, VPS18,
VPS26A, VPS26B, VPS26C, VPS28, VPS29, VPS33A, VPS33B, VPS35, VPS35L, VPS37A, VPS37B, VPS37C, VPS37D, VPS41, VPS45, VPS4A, VPS4B, VPS51, VPS52, VPS53, VPS54, VPS72, VPS8, VPS9D1, VRK1,
VRK2, VRK3, VSIG1, VSIG10, VSIG10L, VSIG8, VSIR, VSNL1, VSTM2A, VSTM2B, VSTM2L, VSX1, VTA1, VTI1B, VTN, VWA1, VWA3B, VWA5B2, VWA7, VWA8, VWDE, VWF, VXN, WAC, WARS1,
WAS, WASF1, WASF2, WASF3, WASHC2A, WASHC2C, WASHC3, WASHC4, WASHC5, WBP1, WBP11, WBP1L, WBP2, WBP4, WDCP, WDFY1, WDFY2, WDFY3, WDFY4, WDHD1, WDPCP, WDR1, WDR11, WDR12, WDR13,
WDR17, WDR18, WDR19, WDR20, WDR24, WDR25, WDR26, WDR27, WDR3, WDR31, WDR35, WDR36, WDR37, WDR4, WDR41, WDR43, WDR44, WDR45, WDR46, WDR47, WDR48, WDR5, WDR53, WDR54, WDR55,
WDR59, WDR6, WDR62, WDR7, WDR70, WDR73, WDR74, WDR75, WDR76, WDR77, WDR81, WDR82, WDR83, WDR83OS, WDR86, WDR87, WDR90, WDR91, WDR93, WDR97, WDSUB1, WDTC1, WEE1, WFDC1, WFDC10A,
WFDC2, WFDC3, WFDC8, WFIKKN1, WFS1, WHR1, WHRN, WIF1, WIPF1, WIPF2, WIPF3, WIPI1, WIPI2, WIZ, WLS, WNK1, WNK2, WNK3, WNK4, WNT1, WNT10A, WNT10B, WNT11, WNT16, WNT2,
WNT2B, WNT3, WNT3A, WNT4, WNT5A, WNT5B, WNT6, WNT7A, WNT7B, WNT9A, WNT9B, WRAP53, WRAP73, WRN, WRNIP1, WSB1, WSB2, WSCD1, WSCD2, WTAP, WTIP, WWC1, WWC2, WWOX, WWP1,
WWP2, WWTR1, XAF1, XCR1, XG, XIAP, XIRP1, XK, XKR4, XKR5, XKR6, XKR9, XKRX, XPA, XPNPEP1, XPNPEP2, XPNPEP3, XPO1, XPO4, XPO5, XPO6, XPO7, XPOT, XPR1, XRCC1,
XRCC2, XRCC3, XRCC4, XRCC6, XRN2, XRRA1, XTBD1, XXYLT1, XYLB, XYLT1, XYLT2, YAE1, YAF2, YAP1, YARS1, YARS2, YBEY, YBX1, YBX2, YBX3, YDJC, YEATS2, YIF1A, YIF1B, YIPF1,
YIPF2, YIPF3, YIPF4, YIPF5, YIPF6, YIPF7, YJU2, YJU2B, YKT6, YME1L1, YOD1, YPEL1, YPEL2, YPEL3, YPEL4, YPEL5, YRDC, YTHDC1, YTHDC2, YTHDF1, YTHDF2, YTHDF3, YWHAB, YWHAE, YWHAG,
YWHAH, YWHAQ, YWHAZ, YY1, YY1AP1, ZAR1L, ZBED1, ZBED11, ZBED2, ZBED3, ZBED4, ZBED6, ZBED8, ZBED8L, ZBP1, ZBTB1, ZBTB10, ZBTB12, ZBTB14, ZBTB16, ZBTB17, ZBTB18, ZBTB20, ZBTB22, ZBTB25,
ZBTB26, ZBTB3, ZBTB33, ZBTB34, ZBTB35, ZBTB37, ZBTB38, ZBTB4, ZBTB40, ZBTB41, ZBTB42, ZBTB43, ZBTB44, ZBTB45, ZBTB48, ZBTB49, ZBTB7A, ZBTB7B, ZBTB7C, ZBTB8A, ZBTB8B, ZBTB9, ZC2HC1A, ZC2HC1C, ZC3H10,
ZC3H11A, ZC3H12A, ZC3H12D, ZC3H14, ZC3H15, ZC3H18, ZC3H3, ZC3H4, ZC3H6, ZC3H7A, ZC3H7B, ZC3HAV1, ZC3HC1, ZC4H2, ZCCHC10, ZCCHC12, ZCCHC14, ZCCHC17, ZCCHC18, ZCCHC2, ZCCHC24, ZCCHC4, ZCCHC7, ZCCHC8, ZCCHC9,
ZCRB1, ZCWPW1, ZCWPW2, ZDHHC1, ZDHHC11, ZDHHC12, ZDHHC13, ZDHHC14, ZDHHC16, ZDHHC17, ZDHHC18, ZDHHC19, ZDHHC2, ZDHHC20, ZDHHC21, ZDHHC22, ZDHHC23, ZDHHC24, ZDHHC3, ZDHHC4, ZDHHC5, ZDHHC6, ZDHHC8, ZDHHC9, ZEB1,
ZEB2, ZER1, ZFAND1, ZFAND2A, ZFAND2B, ZFAND3, ZFAND4, ZFAND5, ZFAND6, ZFAT, ZFC3H1, ZFHX2, ZFHX4, ZFP1, ZFP14, ZFP28, ZFP30, ZFP36, ZFP36L1, ZFP36L2, ZFP37, ZFP41, ZFP62, ZFP64, ZFP69,
ZFP69B, ZFP90, ZFP91-CNTF, ZFPL1, ZFPM1, ZFPM2, ZFR, ZFTA, ZFTRAF1, ZFX, ZFYVE1, ZFYVE16, ZFYVE19, ZFYVE21, ZFYVE26, ZFYVE27, ZFYVE28, ZFYVE9, ZG16B, ZGLP1, ZGPAT, ZGRF1, ZHX1, ZHX1-C8orf76, ZHX2,
ZHX3, ZIC2, ZIC5, ZKSCAN2, ZKSCAN3, ZKSCAN4, ZKSCAN5, ZKSCAN8, ZMAT1, ZMAT2, ZMAT3, ZMAT5, ZMIZ1, ZMIZ2, ZMPSTE24, ZMYM1, ZMYM2, ZMYM3, ZMYM4, ZMYM5, ZMYM6, ZMYND10, ZMYND11, ZMYND12, ZMYND15,
ZMYND19, ZNF10, ZNF101, ZNF106, ZNF114, ZNF121, ZNF133, ZNF136, ZNF140, ZNF142, ZNF143, ZNF146, ZNF148, ZNF155, ZNF16, ZNF160, ZNF165, ZNF169, ZNF17, ZNF174, ZNF175, ZNF177, ZNF18, ZNF180, ZNF181,
ZNF182, ZNF184, ZNF189, ZNF195, ZNF197, ZNF200, ZNF202, ZNF205, ZNF207, ZNF211, ZNF213, ZNF214, ZNF215, ZNF217, ZNF219, ZNF221, ZNF222, ZNF223, ZNF224, ZNF225, ZNF226, ZNF227, ZNF229, ZNF230, ZNF232,
ZNF233, ZNF234, ZNF235, ZNF239, ZNF24, ZNF248, ZNF25, ZNF250, ZNF251, ZNF256, ZNF26, ZNF260, ZNF263, ZNF264, ZNF267, ZNF268, ZNF274, ZNF275, ZNF276, ZNF277, ZNF28, ZNF280A, ZNF280B, ZNF280C, ZNF280D,
ZNF281, ZNF282, ZNF283, ZNF284, ZNF286A, ZNF286B, ZNF287, ZNF292, ZNF3, ZNF30, ZNF302, ZNF304, ZNF316, ZNF318, ZNF319, ZNF320, ZNF321P, ZNF322, ZNF324, ZNF326, ZNF329, ZNF331, ZNF333, ZNF335, ZNF337,
ZNF33A, ZNF33B, ZNF34, ZNF341, ZNF343, ZNF345, ZNF354A, ZNF354B, ZNF354C, ZNF362, ZNF365, ZNF367, ZNF382, ZNF383, ZNF384, ZNF385A, ZNF385C, ZNF391, ZNF395, ZNF396, ZNF397, ZNF398, ZNF407, ZNF408, ZNF41,
ZNF410, ZNF414, ZNF416, ZNF417, ZNF420, ZNF423, ZNF425, ZNF426, ZNF428, ZNF43, ZNF432, ZNF436, ZNF438, ZNF44, ZNF440, ZNF441, ZNF443, ZNF444, ZNF445, ZNF446, ZNF449, ZNF45, ZNF451, ZNF460, ZNF461,
ZNF462, ZNF467, ZNF468, ZNF470, ZNF473, ZNF48, ZNF480, ZNF484, ZNF487, ZNF488, ZNF490, ZNF496, ZNF497, ZNF500, ZNF503, ZNF507, ZNF511, ZNF511-PRAP1, ZNF512B, ZNF513, ZNF514, ZNF516, ZNF517, ZNF518A, ZNF518B,
ZNF524, ZNF526, ZNF529, ZNF532, ZNF536, ZNF540, ZNF543, ZNF544, ZNF546, ZNF547, ZNF548, ZNF549, ZNF550, ZNF552, ZNF554, ZNF555, ZNF557, ZNF558, ZNF559, ZNF560, ZNF561, ZNF562, ZNF564, ZNF565, ZNF566,
ZNF567, ZNF569, ZNF57, ZNF570, ZNF571, ZNF572, ZNF573, ZNF574, ZNF575, ZNF576, ZNF577, ZNF579, ZNF580, ZNF581, ZNF582, ZNF583, ZNF584, ZNF585B, ZNF589, ZNF592, ZNF593, ZNF596, ZNF597, ZNF598, ZNF599,
ZNF605, ZNF606, ZNF607, ZNF608, ZNF609, ZNF610, ZNF611, ZNF613, ZNF615, ZNF616, ZNF618, ZNF620, ZNF621, ZNF622, ZNF627, ZNF628, ZNF630, ZNF638, ZNF639, ZNF641, ZNF644, ZNF646, ZNF649, ZNF652, ZNF653,
ZNF654, ZNF655, ZNF66, ZNF664, ZNF667, ZNF668, ZNF669, ZNF671, ZNF674, ZNF678, ZNF683, ZNF684, ZNF687, ZNF688, ZNF689, ZNF691, ZNF696, ZNF699, ZNF7, ZNF70, ZNF700, ZNF701, ZNF703, ZNF704, ZNF706,
ZNF707, ZNF709, ZNF71, ZNF710, ZNF711, ZNF717, ZNF721, ZNF736, ZNF74, ZNF740, ZNF746, ZNF747, ZNF749, ZNF750, ZNF75A, ZNF75D, ZNF76, ZNF761, ZNF764, ZNF765, ZNF768, ZNF77, ZNF771, ZNF774, ZNF775,
ZNF778, ZNF780A, ZNF781, ZNF782, ZNF783, ZNF784, ZNF786, ZNF787, ZNF789, ZNF790, ZNF792, ZNF793, ZNF799, ZNF8, ZNF800, ZNF804A, ZNF804B, ZNF805, ZNF808, ZNF81, ZNF816, ZNF821, ZNF823, ZNF827, ZNF829,
ZNF83, ZNF830, ZNF836, ZNF837, ZNF839, ZNF84, ZNF841, ZNF843, ZNF846, ZNF852, ZNF860, ZNF862, ZNF865, ZNF875, ZNF888, ZNF891, ZNF91, ZNFX1, ZNHIT1, ZNHIT2, ZNHIT3, ZNHIT6, ZNRD2, ZNRF1, ZNRF2,
ZNRF3, ZP1, ZP3, ZRANB2, ZRANB3, ZRSR2, ZSCAN10, ZSCAN12, ZSCAN18, ZSCAN2, ZSCAN20, ZSCAN21, ZSCAN22, ZSCAN25, ZSCAN26, ZSCAN30, ZSCAN31, ZSCAN32, ZSCAN5A, ZSCAN9, ZSWIM1, ZSWIM2, ZSWIM3, ZSWIM4, ZSWIM5,
ZSWIM6, ZSWIM7, ZSWIM8, ZSWIM9, ZUP1, ZWINT, ZXDC, ZYG11A, ZYG11B, ZYX, ZZEF1
